Organism: Mus musculus
Source: Gene Ontology annotations
Aspect: biological process
Evidence codes: IDA direct assay; IEA electronic annotation; IMP mutant phenotype; ISO sequence orthology; ISS sequence or structural similarity

Genes annotated directly (4):
- Nr3c1 (nuclear receptor subfamily 3, group C, member 1): acts upstream of or within, IMP PMID:10224232; IDA PMID:15199138; IMP PMID:7628695 | involved in, IDA (occurs in hepatocyte) PMID:25510864; IEA
- Ptges3 (prostaglandin E synthase 3): acts upstream of or within, IMP PMID:17438133
- Ywhah (tyrosine 3-monooxygenase/tryptophan 5-monooxygenase activation protein, eta polypeptide): involved in, ISS; IEA; ISO
- Nedd4 (neural precursor cell expressed, developmentally down-regulated 4): involved in, IEA; ISO

GO term: nuclear receptor-mediated glucocorticoid signaling pathway
A nuclear receptor-mediated signaling pathway initiated by a glucocorticoid binding to an intracellular receptor of the nuclear receptor protein family, and ending with regulation of a downstream cellular process, e.g. transcription.
Identifier: GO:0042921
Synonyms: intracellular glucocorticoid receptor signaling pathway
Parent terms: is a nuclear receptor-mediated corticosteroid signaling pathway
